Dasyprocta fuliginosa: curated Gene Ontology annotations
Source: UniProt-GOA
Evidence codes: ISS sequence or structural similarity

mitochondrial inner membrane (cellular component, GO:0005743)
- MT-CYB (Cytochrome b): located in, ISS
